Organism: Mus musculus
Source: Enrichr library MGI Mammalian Phenotype Level 4 2024
Set type: genes associated with a phenotype
Resource: http://www.informatics.jax.org/

Genes (25):
- Acbd5 (acyl-Coenzyme A binding domain containing 5)
- C3 (complement component 3)
- C9orf72 (C9orf72, member of C9orf72-SMCR8 complex)
- Cd4 (CD4 antigen)
- Cx3cr1 (C-X3-C motif chemokine receptor 1)
- Ebi3 (Epstein-Barr virus induced gene 3)
- Fasl (Fas ligand)
- Fas (Fas cell surface death receptor)
- Flvcr2 (feline leukemia virus subgroup C cellular receptor 2)
- Fxn (frataxin)
- Galt (galactose-1-phosphate uridyl transferase)
- Gnptab (N-acetylglucosamine-1-phosphate transferase, alpha and beta subunits)
- Ifit1 (interferon-induced protein with tetratricopeptide repeats 1)
- Il6 (interleukin 6)
- Lancl1 (LanC (bacterial lantibiotic synthetase component C)-like 1)
- Lgals3 (lectin, galactose binding, soluble 3)
- Malat1 (metastasis associated lung adenocarcinoma transcript 1 (non-coding RNA))
- Mavs (mitochondrial antiviral signaling protein)
- Mgat5b (mannoside acetylglucosaminyltransferase 5, isoenzyme B)
- Mmp2 (matrix metallopeptidase 2)
- Ppt1 (palmitoyl-protein thioesterase 1)
- Prf1 (perforin 1 (pore forming protein))
- Ptgdr (prostaglandin D receptor)
- Slc33a1 (solute carrier family 33 (acetyl-CoA transporter), member 1)
- Tgfb1 (transforming growth factor, beta 1)

Set: Brain Inflammation MP:0001847
